Gene set: HP_CONGENITAL_THROMBOCYTOPENIA
Species: Homo sapiens
Database: MSigDB 2026.2.Hs, Human Phenotype Ontology
Description: Congenital thrombocytopenia. Thrombocytopenia with congenital onset. [https://orcid.org/0000-0002-0736-9199]
Exact source: HP:0001905

Members (7):
- MECOM (MDS1 and EVI1 complex locus)
- HOXA11 (homeobox A11)
- STAT2 (signal transducer and activator of transcription 2)
- GATA1 (GATA binding protein 1)
- AK2 (adenylate kinase 2)
- WAS (WASP actin nucleation promoting factor)
- MYH9 (myosin heavy chain 9)
